Gene set: tomm34
Organism: Homo sapiens
Source: Harmonizome dataset GeneRIF Biological Term Annotations
Set type: biological term
Association: gene-biological term associations from literature-supported statements describing functions of genes
Measurement: association by literature curation
translocase of outer mitochondrial membrane 34. The protein encoded by this gene is involved in the import of precursor proteins into mitochondria. The encoded protein has a chaperone-like activity, binding the mature portion of unfolded proteins and aiding their import into mitochondria. This protein, which is found in the cytoplasm and sometimes associated with the outer mitochondrial membrane, has a weak ATPase activity and contains 6 TPR repeats. [provided by RefSeq, Jul 2008] (NCBI Entrez Gene Database, 10953)

Genes (4):
- HSP90AA1 (heat shock protein 90 alpha family class A member 1)
- HSPA1A (heat shock protein family A (Hsp70) member 1A)
- NRF1 (nuclear respiratory factor 1)
- TOMM34 (translocase of outer mitochondrial membrane 34)
